Virus-Host PPI P-HIPSTer 2020
Organism: Homo sapiens
Source: Enrichr
Each entry lists human proteins that interact, or are predicted to interact, with a virus or viral protein.

## Human rhinovirus B86 3C
Genes: SRC, STAT1, ITGA4, STAT3, BRCA1, GRB2

## Human rhinovirus B91 3C
Genes: SRC, STAT1, ITGA4, STAT3, ATM, BRCA1, GRB2

## Human rhinovirus B92 3C
Genes: SRC, STAT1, ITGA4, STAT3, GRB2

## Human rhinovirus B97 3C
Genes: SRC, STAT1, STAT3, ATM, GRB2

## Human rhinovirus B99 3D
Genes: NPM1, KDM1A, HBM, CUL3, ELAVL1, TERF2

## Human rhinovirus B99 3C
Genes: SRC, STAT1, ITGA4, STAT3, BRCA1, GRB2

## Human rotavirus B outer capsid protein (gene: VP4)
Genes: YWHAG, YWHAE, YWHAB, YWHAQ, SFN, GRB2, YWHAZ, YWHAH

## Human rotavirus B VP3 (gene: VP3)
Genes: YWHAG, YWHAE, YWHAB, YWHAQ, SFN, YWHAZ, YWHAH

## Igbo Ora virus envelope protein
Genes: SRC, ARHGEF4, ATM, GRB2, EGFR

## Influenza A virus (A/Hong Kong/1073/99(H9N2)) matrix protein 2 (gene: M2)
Genes: YWHAG, YWHAE, YWHAB, YWHAQ, SFN, YWHAZ, YWHAH

## Influenza A virus (A/Northern Territory/60/1968(H3N2)) nucleocapsid protein (gene: NP)
Genes: YWHAG, YWHAE, YWHAB, YWHAQ, YWHAZ

## Influenza A virus (A/Shanghai/02/2013(H7N9)) HA1 (gene: HA)
Genes: VPREB3, CD8B, MXRA8, VSTM2B, YWHAZ

## Influenza A virus (A/Shanghai/02/2013(H7N9)) polymerase PA (gene: PA)
Genes: RB1, RBL1, RBL2, YWHAB, ATM

## Influenza B virus nuclear export protein (gene: NEP)
Genes: YWHAG, YWHAE, YWHAB, YWHAQ, SFN, YWHAZ, YWHAH

## Influenza B virus nucleoprotein (gene: NP)
Genes: YWHAG, YWHAE, YWHAB, YWHAQ, SFN, YWHAZ, YWHAH

## Influenza B virus polymerase PB2 (gene: PB2)
Genes: YWHAE, STAT1, YWHAB, YWHAQ, GRB2, ESR1, YWHAZ

## Influenza B virus (B/Memphis/12/97) PB2 protein
Genes: YWHAE, STAT1, YWHAB, YWHAQ, GRB2, ESR1, YWHAZ

## Influenza B virus (B/Memphis/12/97) NP protein
Genes: YWHAG, YWHAE, YWHAB, YWHAQ, SFN, YWHAZ, YWHAH

## Influenza C virus (C/Ann Arbor/1/50) polymerase 3 (gene: P3)
Genes: YWHAG, YWHAE, YWHAB, YWHAQ, ATM, SFN, YWHAZ, YWHAH

## Influenza C virus (C/Ann Arbor/1/50) polymerase 2 (gene: PB2)
Genes: YWHAG, YWHAE, YWHAB, YWHAQ, SFN, YWHAZ, YWHAH

## Influenza C virus (C/Ann Arbor/1/50) nucleoprotein (gene: NP)
Genes: YWHAG, YWHAE, YWHAB, YWHAQ, YWHAZ

## Isfahan virus large polymerase protein (gene: L)
Genes: YWHAG, YWHAE, YWHAB, YWHAQ, SFN, YWHAZ, YWHAH

## Isfahan virus nucleocapsid protein (gene: N)
Genes: SRC, YWHAE, STAT1, STAT3, GRB2, ESR1, YWHAZ, YWHAH

## Japanese encephalitis virus non-structural protein NS2b
Genes: SRC, STAT1, CSNK2A1, STAT3, EP300, ARHGEF4, BRCA1, GRB2

## Japanese encephalitis virus non-structural protein NS1
Genes: YWHAG, YWHAE, YWHAB, YWHAQ, SFN, YWHAZ, YWHAH

## Japanese encephalitis virus non-structural protein NS2a
Genes: YWHAG, YWHAE, YWHAB, YWHAQ, SFN, YWHAZ, YWHAH

## Japanese encephalitis virus NS1 protein
Genes: YWHAG, YWHAE, YWHAB, YWHAQ, SFN, YWHAZ, YWHAH

## Jurona virus nucleocapsid protein
Genes: SRC, YWHAE, STAT1, STAT3, GRB2, ESR1, YWHAZ, YWHAH

## KI polyomavirus Stockholm 350 small T antigen
Genes: APP, STAT1, UBC, BAG3, PPP2R1B, EP300, COPB1, HSPA4

## Lagos bat lyssavirus matrix protein (gene: M)
Genes: SRC, STAT1, BAG3, ATM, GRB2

## Louping ill virus membrane protein
Genes: APP, UBC, BAG3, EP300, UBD, ESR1

## Lujo mammarenavirus glycoprotein precursor
Genes: RB1, RBL1, RBL2, YWHAQ, GRB2, YWHAZ

## Lymphocytic choriomeningitis mammarenavirus envelope glycoprotein
Genes: PCNA, YWHAG, YWHAE, YWHAB, YWHAQ, SFN, YWHAZ, YWHAH

## Lymphocytic choriomeningitis mammarenavirus nucleoprotein
Genes: SRC, STAT1, STAT3, ATM, GRB2

## Macacine alphaherpesvirus 1 transactivating tegument protein VP16 (gene: UL48)
Genes: YWHAG, YWHAE, YWHAB, YWHAQ, SFN, YWHAZ, YWHAH

## Macacine alphaherpesvirus 1 tegument protein VP13/14 (gene: UL47)
Genes: YWHAG, YWHAE, YWHAB, YWHAQ, SFN, YWHAZ, YWHAH

## Macacine alphaherpesvirus 1 multifunctional expression regulator (gene: UL54)
Genes: YWHAG, YWHAE, YWHAB, YWHAQ, SFN, YWHAZ, YWHAH

## Macacine alphaherpesvirus 1 regulatory protein ICP22 (gene: US1)
Genes: YWHAG, YWHAE, YWHAB, YWHAQ, SFN, YWHAZ, YWHAH

## Macacine alphaherpesvirus 1 membrane protein UL56 (gene: UL56)
Genes: YWHAG, YWHAE, YWHAB, YWHAQ, SFN, YWHAZ, YWHAH

## Macacine alphaherpesvirus 1 envelope glycoprotein H (gene: UL22)
Genes: YWHAG, YWHAE, YWHAB, YWHAQ, SFN, YWHAZ, YWHAH

